# Uveomeningoencephalitic Syndrome

Organism: Homo sapiens
Source: Enrichr library DisGeNET
Set type: genes associated with a disease
Resource: https://www.disgenet.org

Genes (73):
ADO ARMC9 ATG10 ATG5 BACH2 BCL2 BW54 C1orf141 CCL1 CCL2 CCR6 CD40 CEP43 CLEC16A CTLA4 CYP24A1 EGR2 ETS1 FAS FOXO1 FOXP3 GATA3 HLA-A HLA-B HLA-DQA1
HLA-DQB1 HLA-DRB1 HLA-DRB4 IFNA2 IFNG IL12B IL12RB1 IL12RB2 IL17A IL17F IL1B IL21 IL23A IL23R IL2RA IL4 IL6 IL9 JAK1 JAK2 LINC00328 LINC01193 MIF MIR146A MIR155
MIR182 MIR20A MIR23A MIR301A MLANA NOD1 NOD2 PTPN22 RBM45 RTL1 SPP1 STAT3 TLR2 TLR3 TLR4 TNFAIP3 TNFRSF10A TNIP1 TRAF3IP2 TRAF5 VEGFA XPR1 ZNF365
